Organism: Homo sapiens
Source: Enrichr library Rummagene transcription factors
Set type: gene sets mined from supplementary tables of open-access papers
Resource: https://rummagene.com/

Genes (177):
ABCC12, ACADL, ACADS, ACADSB, ACP6, ADCY6, ADCY8, ADCY9, AFDN, AHCY, ALAS2, ALDH1B1, ALDH3A2, ALDH9A1, ALG14, AMY1A, AMY1B, AMY1C, AMY2A, AMY2B, ANPEP, AOX1, B4GALNT1, B4GALT1, BIRC5,
CA12, CA2, CACNB2, CALM1, CALM2, CASP7, CCL18, CCL3, CCL3L1, CCL3L3, CD28, CD86, CHST1, CHUK, COXFA4, CPS1, CREB3L1, CS, CSNK1D, CYP4A11, CYP4A22, CYP7B1, DGKZ, DHFR, DHFR2,
DTX3L, DYNC1LI2, EBP, EGFR, ELK1, ELOVL5, ENAH, ENPP1, ENPP3, EPHX1, FBP2, FTCD, FUT9, FZD4, GADD45B, GALC, GALE, GALK1, GALNT6, GAS1, GDF7, GGT1, GGT2P, GGT3P, GGTLC1,
GGTLC2, GGTLC3, GLB1, GLS2, GOSR2, GP1BB, GPD1L, GRHPR, GSTT2, GSTT2B, HGF, HHEX, HLA-DOA, HLA-DOB, HNRNPA1, HNRNPA1L2, HNRNPA1L3, HSD3B1, HSD3B2, IFNA1, IFNA10, IFNA13, IFNA14, IFNA16, IFNA17,
IFNA2, IFNA21, IFNA4, IFNA5, IFNA6, IFNA7, IFNA8, IGF1, IKBKG, IL9R, IPMK, IQSEC3, KLRD1, KNG1, KRT18, LPCAT1, MAN2B1, MAOB, MTOR, MVK, NBN, NDST3, NDUFA5, NLGN3, NOTCH2,
OR52W1, PATL1, PDHA1, PGK1, PGLS, PIGN, PLA2G10, PLCB1, POLD2, POLE3, POLM, POLR2E, POLR2F, PPARGC1A, PPCDC, PPP3CC, PPP3R2, PRIM1, PRKCA, PRKCB, PTGER1, PTGER4, PTPN11, RAF1, RPL3L,
SEPHS1, SLC11A1, SRP9, STAT1, STAT2, SULT1A1, SULT1A2, SULT1A3, SULT1A4, TAB3, TAF4, TFG, TNF, TSC2, UBA6, UGT1A10, UGT1A6, UGT1A7, UGT1A8, UGT1A9, UPB1, UQCR10, WAS, WASF2, XRCC1,
XYLT1, ZBTB16

Gene list: PMC10119310-41598 2023 33059 MOESM4 ESM.xlsx-KEGG-geneset-STAT1 STAT1
Study: PMC10119310
